spindle assembly checkpoint (GO:0071173)
Caenorhabditis elegans, WormEnrichr library Coexpression Predicted GO Biological Process 2018

Set type: genes predicted for the term from their co-expression with genes already linked to it

Genes (103):
- hsr-9 (Protein hsr-9)
- npp-5 (Nuclear pore complex protein 5)
- ddx-17 (RNA helicase)
- tim-1 (Protein timeless homolog)
- zen-4 (Kinesin-like protein)
- ctf-4 (WDHD1/CFT4 second beta-propeller domain-containing protein)
- pash-1 (DRBM domain-containing protein)
- tdp-1 (Tar DNA-binding protein homolog 1)
- lmn-1 (Lamin-1)
- mat-3 (Cell division cycle protein 23 homolog)
- cdk-1 (Cyclin-dependent kinase 1)
- tftc-3 (TPR_REGION domain-containing protein)
- icp-1 (Inner centromere protein ARK-binding domain-containing protein)
- cku-70 (Ku domain-containing protein)
- lin-53 (putative histone-binding protein lin-53)
- zyg-12 (Zygote defective protein 12)
- cdl-1 (Histone RNA hairpin-binding protein)
- eftu-2 (Tr-type G domain-containing protein)
- ari-1.3 (RBR-type E3 ubiquitin transferase)
- sdc-1 (C2H2-type domain-containing protein;Zinc finger protein sdc-1)
- swsn-2.2 (SWI/SNF chromatin-remodeling accessory subunit 2)
- rpa-1 (putative replication factor A 73 kDa subunit)
- npp-10 (Nuclear pore complex protein Nup98)
- F13B12.1 (IWS1-like protein)
- kle-2 (Condensin-2 complex subunit kle-2)
- nasp-2 (Tetratricopeptide SHNi-TPR domain-containing protein)
- srrt-1 (Serrate RNA effector molecule homolog)
- top-2 (DNA topoisomerase 2 top-2)
- orc-5 (Origin recognition complex subunit 5 C-terminal domain-containing protein)
- sftb-1 (Splicing factor 3B subunit 1 domain-containing protein)
- lin-65 (ML domain-containing protein;RING-type domain-containing protein;uncharacterized protein)
- cyk-4 (Rac GTPase-activating protein 1)
- toe-2 (Target of ERK kinase mpk-1)
- rpa-2 (Replication protein A C-terminal domain-containing protein)
- flh-1 (FLYWCH transcription factor 1)
- hel-1 (Spliceosome RNA helicase DDX39B homolog)
- spd-2 (Spindle-defective protein 2)
- rsp-7 (putative splicing factor, arginine/serine-rich 7)
- aspm-1 (Calponin-homology (CH) domain-containing protein)
- ify-1 (Securin-like protein)
- bub-3 (Mitotic checkpoint protein bub-3)
- gon-4 (GON-4-like protein)
- cid-1 (4Fe-4S ferredoxin-type domain-containing protein)
- capg-2 (CAP-G condensin subunit)
- ani-1 (Anillin-like protein 1)
- emb-5 (Suppressor of Ty 6 homolog)
- drsh-1 (Ribonuclease 3)
- vrk-1 (Serine/threonine-protein kinase VRK1)
- plk-1 (Serine/threonine-protein kinase plk-1)
- act-2 (Actin-2)
- set-1 (Histone-lysine N-methyltransferase set-1;SET domain-containing protein)
- wdr-5.1 (WD repeat-containing protein wdr-5.1)
- spt-16 (FACT complex subunit spt-16)
- skp-1 (mammalian SKIP (Ski interacting protein) homolog)
- rba-1 (putative histone-binding protein rba-1)
- ung-1 (Uracil-DNA glycosylase)
- mcm-10 (Protein MCM10 homolog)
- lin-35 (Retinoblastoma-like protein homolog lin-35)
- mes-4 (Histone-lysine N-methyltransferase mes-4)
- lex-1 (Tat-binding homolog 7)
- ndc-80 (Kinetochore protein ndc-80)
- dscc-1 (Sister chromatid cohesion protein DCC1)
- fzy-1 (WD repeat-containing protein fzy-1)
- pig-1 (Maternal embryonic leucine zipper kinase)
- dsh-2 (DiSHevelled related)
- rnr-1 (Ribonucleoside-diphosphate reductase large subunit)
- hcf-1 (Host cell factor homolog hcf-1)
- npp-15 (Nuclear pore complex protein 15)
- mis-12 (uncharacterized protein)
- isw-1 (Chromatin-remodeling complex ATPase chain isw-1)
- bmk-1 (Kinesin-like protein)
- ubq-1 (Ubiquitin-related)
- tba-1 (Tubulin alpha chain)
- ergo-1 (Piwi domain-containing protein;Piwi-like protein ergo-1)
- prmt-9 (PRotein arginine MethylTransferase)
- apc-1 (Anaphase-promoting complex subunit 1)
- mtr-4 (mRNA transport homolog 4)
- scc-1 (Sister chromatid cohesion protein 1)
- rnr-2 (Ribonucleoside-diphosphate reductase small chain)
- syf-3 (Pre-mRNA-splicing factor Syf1/CRNKL1-like C-terminal HAT-repeats domain-containing protein)
- mus-101 (BRCT domain-containing protein)
- mcm-4 (DNA replication licensing factor mcm-4)
- spd-5 (Spindle-defective protein 5)
- knl-1 (Outer kinetochore KNL1 complex subunit knl-1)
- npp-19 (Nucleoporin NUP35)
- him-17 (High Incidence of Males (increased X chromosome loss))
- hcp-1 (HoloCentric chromosome binding Protein)
- rnh-2 (Ribonuclease H2 subunit A)
- pole-1 (DNA polymerase epsilon catalytic subunit)
- mcm-7 (DNA replication licensing factor MCM7)
- efl-1 (E2F/DP family winged-helix DNA-binding domain-containing protein)
- pcn-1 (Proliferating cell nuclear antigen)
- cyb-1 (G2/mitotic-specific cyclin-B1)
- ulp-2 (Ubiquitin-like protease 2;Ubiquitin-like protease family profile domain-containing protein)
- slc-17.2 (putative transporter slc-17.2)
- prp-31 (U4/U6 small nuclear ribonucleoprotein Prp31)
- gmpr-1 (GMP reductase)
- pold-1 (DNA polymerase delta catalytic subunit)
- bath-42 (BTB and MATH domain-containing protein 42)
- hira-1 (Protein HIRA;Protein HIRA-like C-terminal domain-containing protein)
- pri-1 (DNA primase small subunit)
- him-10 (Kinetochore protein Nuf2 homolog)
- hcp-6 (Condensin-2 complex subunit hcp-6)
